Cell type: Alpha cell, pancreas
Species: Homo sapiens
Database: Human Reference Atlas ASCT+B tables
Located in: Islet of Langerhans
Organ: pancreas

Gene markers (6):
IRX2, ARX, UCHL1, Chromogranin A, Glucagon, Synaptophysin
